RAX (retina and anterior neural fold homeobox)
Homo sapiens, ChEA3 tissue library, upper GI

Content: genes co-expressed with the factor in samples of this tissue

Co-expressed genes (300):
AC079767.3, SAP18P2, OR13A1, DEFB108B, DAZL, PLA2G1B, RP1-39G22.4, TRARG1, ADAMTS7P1, RP11-672F9.1, SNRPEP2, CACNG6, GLYATL1P2, TRIM55, RPS15AP38, RP3-399J4.4, ADAM2, AC124312.1, AL022344.2, SAXO1, PDLIM1P4, RP11-616K22.1, RP5-1055C14.6, RP4-539M6.18, MTND6P2,
AKR1B10P1, AC125238.2, GSTP1P1, VDAC2P3, CHCHD4P3, PCNPP5, RP11-20I23.3, RP11-392A14.9, CICP3, BNIP3P4, CAP1P2, SPRR2G, SLC46A2, RP11-296P7.4, RP11-599B13.9, NPM1P34, CLNS1AP1, BX255923.2, CYP2A6, AC006539.3, ZC2HC1B, SNX18P12, CTD-2535L24.2, RP11-397P13.6, TPI1P3,
SIT1, GAPDHP49, AC069282.6, KRT27, SPRR4, RP4-576H24.4, C22orf31, FTH1P21, RP11-493G17.4, CTC-518B2.8, C10orf105, ANKRD20A4P, FAM204BP, RGS9BP, RP11-45M22.4, FAM229A, ALOXE3, AC112497.1, RP11-12A20.4, CBX3P9, HNRNPA3P7, RP11-390P2.2, AC009014.3, H2AC4, AC004951.5,
TMEM151A, PHYH, SLC16A11, TAC3, RBMS1P1, CTD-3148I10.9, RP11-65B7.2, CTB-95D12.1, S100A7A, RP11-329N22.2, RNF224, ZNF133, MTND5P12, SPRR2F, HSPE1P2, ARR3, TAS1R3, DIRAS2, HSPA8P8, PROK2, SNHG28, ANKRD20A9P, SCUBE2, MTCO1P24, ALOX12B,
CYP4F11, SNX18P7, TMEM45B, IL36RN, CIMAP2, PCARE, TM4SF4, NEK8, SLC38A6, IL36G, ZEB2P1, H2AC11, HINT3, MTCO2P12, SPMAP2, AMBN, ITFG1, GFAP, NBPF10, SCAND3P1, PRMT3, ZGPAT, JAM3, SUMO2P17, RNF17,
CDKL3, ZNF804A, NUDT13, PM20D1, ATP8B5P, RAB5CP1, PCDHGA11, CXCL13, WFDC8, CRPPA, GRM8, MTRNR2L3, MAGED4, PFAS, NOL4, DNAJB12, ITGB1BP2, PRSS22, PPP1R27, MAB21L1, SNX18P24, SH3GL2, RAB44, SPCS2P4, ADPRH,
OVCH1, MAP3K9, SNTG2, MMP8, RP11-490H24.5, CEACAM21, GNAT2, MTND5P11, CNTN2, CTD-2207O23.3, NKX2-8, ACTL10, AQP7, ZNF582, KRT16P2, BYSL, ACAP3, RASL10A, TEPSIN, DZANK1, ADGRF3, NRXN1, SETP5, LRRTM1, PDZK1IP1,
CACYBPP1, U91328.2, ING5, H2AC12, LLNLF-173C4.1, HRNR, RAB3A, TMC1, OSTCP1, H4C5, ABHD17AP3, ADRB2, WDR86, GRM5, RP11-209A2.1, SDR42E1, HEPHL1, LL0XNC01-131B10.2, RP11-104G3.7, RP4-576H24.2, RP1-292B18.1, PSG4, CXCR6, ZNF34, DPY19L2P4,
KRT16P1, CYP4V2, IL1RAPL2, SLC22A23, RALGAPA1P1, ZPR1, RP11-146N23.1, PML, RP11-44M6.3, GPD1, GABRE, NUDT10, NKPD1, WBP11P1, RNF19B, RP11-618P17.4, SLC34A3, C19orf48P, KLC1, H2AC21, RNF225, ICAM5, ARPC5, AP1S3, UST,
CYSLTR2, RPL3P2, COMMD5, RP11-949J7.8, HNRNPA1P33, MICOS10-NBL1, FASTKD4, NUTM2E, ITGB7, HOMER1, ZMYM2, RPL23AP11, RP11-529A4.7, CTD-3105H18.16, CD300C, RP11-361M10.3, RP11-12J10.3, ZNF775, TBC1D10C, FAM86C2P, EPHX3, CNPY1, RPL3, ABHD13, H3C10,
EPN2, RTEL1P1, CHADL, STEEP1, PLEKHG5, USP45, RP11-206L10.2, CTD-2192J16.24, CNDP1, GNPTAB, SPRR2E, DUOXA2, H3C12, H2BC7, TMEM127, HRAS, ABHD17C, CH17-260O16.1, IL1R2, SETDB1, PCDHGB7, C2orf72, NPM1P14, RP1-34B20.21, TXK,
SHCBP1L, H3C8, TCEAL6, RBM11, ARL10, C9orf43, C2orf69, EHD2, CYP4F30P, SPRR1B, CYP2D6, AC016691.2, ZNF597, SPMIP5, FAR2P4, FAM157A, C2, RP11-577H5.1, BRAT1, CLEC18B, HYAL1, RNF182, MTATP6P2, GNAI3, IRF3
